# GRHL1 human tf ARCHS4 coexpression

Organism: Homo sapiens
Source: Enrichr library ARCHS4 TFs Coexp
Set type: genes whose expression correlates most with the named gene across public RNA-seq samples
Resource: http://amp.pharm.mssm.edu/archs4

Genes (299):
KRT1 PSAPL1 TFAP2C SPRR3 SLURP1 TPRG1 ZNF185 TMPRSS13 RP11-544M22.13 TACSTD2 CRYBG2 AKAP19 SDR9C7 PGLYRP3 KRT77 PPBPP2 SBSN RAB25 PAX9 CLCA2 RP3-370M22.8 FLG PGLYRP4 LCE1C ACRBP
TMPRSS11D TINCR SPRR4 SERPINB12 NCCRP1 CABP5 SMPD4P1 SACK1B AWAT2 PNLIPRP3 KRT14 CXCR2P1 ANXA8 DMKN PIK3C2G KLK13 PPBP KLK12 DUOXA1 KRT13 PRSS22 ASPRV1 ACSBG1 ALOX15B SP6
SACK1C TTC39B KLK10 GSDMA PPL MMD ITPKC SPRR2G ATG9B SPRR2B HEPHL1 TMPRSS11A KPRP NECTIN4 CTDSPL GP6 SERPINB4 XKRX PF4V1 LCE6A LGALSL IL36RN SPRR1A DSG3 SERPINB3
ACKR2 CD9 DDX11L2 HSD3B1 PLA2G2F RP11-1180F24.1 KRT2 IVL PADI1 CLEC1B S100A7 SDR16C5 MIR1199 FAM25A LCE2C IL36A TMPRSS11E F11R OVOL1 PKP1 ENDOU SMIM5 SCGB1C1 FRMD3 PRRG4
ALOX12B CTC-518B2.8 TMEM79 RNF39 SH3YL1 AWAT1 PTK6 SERPINB13 CASP14 PTP4A2P2 MFAP3L DSG1 HS3ST6 RP11-578F21.9 PF4 ENKUR NIPAL1 RPTN KRT16 ANXA8L1 NT5C3A LYPD3 BNIPL LCE2B KLK5
LCE1B CDSN FOXN1 CWH43 GPR87 GRHL2 RAET1L GRHL3 PLA2G4E AQP10 TMEM184A GBP6 FLG2 TGM1 MAB21L4 KRT4 SEC14L6 FABP5P7 ESRP1 PERP ATP12A TGM3 SPNS2 RHOV GJB5
DSP JUP BARX2 ABCA12 SH3BGRL2 PTCRA ELOVL7 PLA2G4F CDH1 ESRP2 MAP3K7CL CAPNS2 CAVIN2 CSTA DUOX1 SLC10A6 MAL GLTP TGM5 LGALS7 KIF28P ALOX12 LCE3E IFFO2 MYO5B
ADGRF4 EPS8L1 SULT2B1 PRSS27 RNASE7 THEM5 KLK7 PROM2 TUBB1 MORC1 SPINT1 SERPINB5 SLC39A2 CFAP161 DGAT2L6 PKP3 SACK1F WHAMMP2 GAN ALDH3B2 METTL21EP CALML3 KRT79 FO538757.2 CMTM5
PABIR3 GJB6 LY6G6F KLF5 MPIG6B PM20D1 TRAPPC3L GJB3 DDX11L10 MPZL2 SPRR1B EHF KRT78 KRT6A AADACL2 SPRR2E SPDYC GJB4 LYPD2 TRIM29 GJB2 SPRR2D E2F6P4 CALML5 CRCT1
NAT8B LY6D ELOVL3 KPLCE IRF6 SPINK7 PLA2G12A AADACL3 LY6G6C ZNF750 LIPK CARD18 CST6 DDX11L1 SH3RF2 A2ML1 POF1B GSTA6P SPRR2F SCEL DENND2C PTPN3 SPRR2A PPP1R13L C1orf116
TMPRSS11B BEND2 C6orf132 KRT10 RUFY1 DSC3 AQP3 RGS18 DSC2 CNFN SELP LGALS7B WFDC5 DAPP1 MUC21 PRSS8 S100A7A FAXDC2 SCGB1C2 KRT6B CRNN KLK8 CERS3 SERPINA12 LAD1
GSDMC DSC1 TRPV3 NCBP2L DDX11L9 KRT23 POC1B RAB27B EVPL TMPRSS11F LCE2D SFN MUC15 MAL2 CYP4F22 S100A14 RHCG TMEM40 ARHGEF37 LIPM XXBAC-BPG32J3.20 EPN3 LORICRIN TREML1
